Relations of Homo sapiens COPB1 in MSigDB transcription factor motif sets, through Pathway Commons

COPB1 has its expression controlled by ATF1; ATF6; NR3C1; TP53.